Organism: Homo sapiens
Source: miEAA, miRTarBase mature

microRNAs (14):
- hsa-miR-3127-3p
- hsa-miR-3976
- hsa-miR-4279
- hsa-miR-5088-3p
- hsa-miR-570-3p
- hsa-miR-589-3p
- hsa-miR-6749-3p
- hsa-miR-6756-3p
- hsa-miR-6758-5p
- hsa-miR-6795-3p
- hsa-miR-6826-3p
- hsa-miR-6845-3p
- hsa-miR-6856-5p
- hsa-miR-6887-3p

microRNA set: GDF6
